Disease: embryonal rhabdomyosarcoma
Species: Rattus norvegicus
Database: Rat Genome Database disease ontology annotations
Description: A rhabdomyosarcoma wherein the mesenchymally-derived malignant cells resemble the primitive developing skeletal muscle of the embryo; it occurs most often in the head and neck area or in the genital or urinary organs.
Identifier: DOID:3246
Parent terms: is a rhabdomyosarcoma; is a embryonal carcinoma
Child terms with annotated genes: Embryonal Rhabdomyosarcoma 1 (1); Embryonal Rhabdomyosarcoma 2 (1)
Evidence codes: ISO sequence orthology

Genes annotated directly (26):
- Dicer1 (dicer 1 ribonuclease III): ISO from ClinVar PMID:17920623
- Acvr1 (activin A receptor type 1): ISO from ClinVar PMID:10834937
- Fgfr1 (Fibroblast growth factor receptor 1): ISO from ClinVar PMID:24436047
- Ep300 (EP300 lysine acetyltransferase): ISO from ClinVar PMID:27993330
- Ptch1 (patched 1): ISO from ClinVar PMID:12170781
- Ctnnb1 (catenin beta 1): ISO from ClinVar PMID:10597266
- Tp53 (tumor protein p53): ISO from ClinVar PMID:10411893
- Braf (B-Raf proto-oncogene, serine/threonine kinase): ISO from ClinVar PMID:17551924
- Bcor (BCL6 co-repressor): ISO from ClinVar PMID:24436047; ISO from CTD PMID:29376028
- Myod1 (myogenic differentiation 1): ISO from CTD PMID:24793135
- Yap1 (Yes1 associated transcriptional regulator): ISO from CTD PMID:31494105
- Bub1b (BUB1 mitotic checkpoint serine/threonine kinase B): ISO from CTD PMID:15475955
- Fbxw7 (F-box and WD repeat domain containing 7): ISO from ClinVar PMID:17646408
- Fgfr4 (fibroblast growth factor receptor 4): ISO from ClinVar PMID:17803937
- Notch1 (notch receptor 1): ISO from ClinVar PMID:27993330
- Pik3ca (phosphatidylinositol-4,5-bisphosphate 3-kinase, catalytic subunit alpha): ISO from ClinVar PMID:15016963
- Setd2 (SET domain containing 2, histone lysine methyltransferase): ISO from CTD PMID:29376028
- Ptpn11 (protein tyrosine phosphatase, non-receptor type 11): ISO from ClinVar PMID:11992261
- Lrp1b (LDL receptor related protein 1B): ISO from ClinVar PMID:24332040
- Cdkn2a (cyclin-dependent kinase inhibitor 2A): ISO from ClinVar PMID:10491434
- Nf1 (neurofibromin 1): ISO from ClinVar PMID:10712197
- Dmd (dystrophin): ISO from CTD PMID:24793134
- Map2k1 (mitogen activated protein kinase kinase 1): ISO from ClinVar PMID:19681119
- Rras2 (RAS related 2): ISO from ClinVar PMID:25741868
- Arid1a (AT-rich interaction domain 1A): ISO from ClinVar PMID:24436047; ISO from CTD PMID:29376028
- Nras (NRAS proto-oncogene, GTPase): ISO from ClinVar PMID:10821536

Further genes annotated to more specific terms (1):
- Slc22a18 (solute carrier family 22, member 18)
